Organism: Homo sapiens
Source: CellMarker 2.0
Tissue: Blood
Condition: Non-small Cell Lung Cancer

Marker genes (5):
- CD226 (CD226 molecule): experiment (PMID 34484199)
- CD36 (CD36 molecule (CD36 blood group)): experiment (PMID 34484199)
- ITGA2B (integrin subunit alpha 2b): reported as CD41; experiment (PMID 34484199)
- ITGB3 (integrin subunit beta 3): reported as CD61; experiment (PMID 34484199)
- OLR1 (oxidized low density lipoprotein receptor 1): experiment (PMID 34484199)

Cell type: Low-density neutrophil, Blood, Non-small Cell Lung Cancer
Papers: Identification of Novel Low-Density Neutrophil Markers Through Unbiased High-Dimensional Flow Cytometry Screening in Non-Small Cell Lung Cancer Patients. Frontiers in immunology 2021 (PMID 34484199)
